dendritic spine organization (GO:0097061)
Mus musculus, miEAA, GO Annotations indirect mature

microRNAs (25):
mmu-miR-148b-3p, mmu-miR-128-3p, mmu-miR-26a-5p, mmu-miR-34b-5p, mmu-miR-301b-3p, mmu-miR-130a-3p, mmu-miR-152-3p, mmu-miR-672-3p, mmu-miR-19a-3p, mmu-miR-466f-3p, mmu-miR-9-5p, mmu-miR-327, mmu-miR-467f, mmu-miR-669c-3p, mmu-miR-758-3p, mmu-miR-148a-3p, mmu-miR-3473c, mmu-miR-130b-3p, mmu-miR-124-3p, mmu-miR-340-5p, mmu-miR-539-5p, mmu-miR-301a-3p, mmu-miR-19b-3p, mmu-miR-466q, mmu-miR-706
